# RAD1

Organism: Homo sapiens
Source: Harmonizome dataset NURSA Protein-Protein Interactions
Set type: interacting protein
Association: protein-protein associations by co-occurrence of proteins in complexes recovered using IP-MS
Measurement: protein complex by immuno-precipitation followed by mass spectrometry

RAD1 checkpoint DNA exonuclease. This gene encodes a component of a heterotrimeric cell cycle checkpoint complex, known as the 9-1-1 complex, that is activated to stop cell cycle progression in response to DNA damage or incomplete DNA replication. The 9-1-1 complex is recruited by RAD17 to affected sites where it may attract specialized DNA polymerases and other DNA repair effectors. Alternatively spliced transcript variants of this gene have been described. [provided by RefSeq, Jan 2009] (NCBI Entrez Gene Database, 5810)

Genes (3):
CCDC106, PFKFB1, LGALS7B

Link: http://www.ncbi.nlm.nih.gov/gene/5810
